# CHiP SALL4-18804426

Organism: Mus musculus
Source: Enrichr library ESCAPE
Set type: gene sets from embryonic stem cell studies: binding targets, perturbation responses, interactions and screen hits
Resource: http://www.maayanlab.net/ESCAPE/

Genes (1065):
2410137M14Rik, 2810025M15Rik, 2810030E01RIK-MLLT10, 3300001P08RIK-ANKRD40, 39149, 39332, 4632404H12RIK-UBE2Q, 4930447C04Rik, 4932413O14RIK-SHRM, 6030445D17Rik, 6430598A04RIK-TSC22D4, 9630014M24Rik, A2m, A730036I17Rik, A730049H05Rik, A730055C05RIK, Abhd17c, Abhd5, Abt1, Acbd3, Acot7, Acp6, Acvr2a, Acyp1, Adgra2,
Adh7, Adipor2, Ado, Adrb3, Adrm1, Aebp2, Agfg1, Agk, Agtrap, Ahctf1, AK122525, AK3L1, Akap12, Alpl, Amotl2, Angpt1, Ank2, Ank3, Ankle2, Ankrd10, Ankrd34b, Ankrd6, Anln, Anp32a, Anxa11,
Ap3s1, Arhgef18, Arhgef4, Arid3a, Arid5b, Armcx1, Arnt, Arpp21, Arsa, Asns, Aspscr1, Astn1, Asxl1, Atcay, Atg13, Atp10d, Atp13a2, Atp2a2, ATPAF2-4933439F18RIK, Atxn2, Atxn2l, AU015836, AW049604, AW551984, Axin2,
AY702102, B3gnt7, B430319F04Rik, B4galt5, B530045E10Rik, Bach2, Basp1, Baz2b, BC002017, BC004728, BC013481, BC019537, BC020002, BC023444, BC023744, BC024479, BC024652, BC028528-APH1A, BC029761, BC030842, BC030867, BC031142, BC031490, BC033915, BC039571,
BC043330, BC046404, BC048507, BC050840, BC057022, BC059215, BC060645, BC065135, BC065397, BC072613, BC082554, BC083068, BC092219, BC094925, BC098491, BC100358, BC107399, Bcar1, Bcar3, Bcat1, Bcat2, Bdnf, Bhlhe40, Birc3, Bmf,
Bmp2k, Bmp4, Bmper, Bnip3l, BPIL2-FBXO7, Brca1, Brd1, Brd4, Brwd1, Btbd3, Btn2a2, Lpar1, C1galt1, C79267, Ca3, Cacna2d1, Cacnb2, Cacnb4, Cadm1, Calca, Calu, Camk2b, Carnmt1, Casp3, Casq2,
Cbfb, Cbln1, Cbx7, CCDC102A-GPR114, Ccdc3, Ccdc38, Ccdc71l, Cckar, Ccn1, Ccn2, Ccn4, Ccne2, Cct7, Cd180, Cd200r1, Cd24a, Cd38, Cdc42bpb, Cdc42ep1, Cdc42ep5, Cdc42se1, Cdh1, Cdh13, Cdh6, Cdk5r1,
Cdkn2a, Cebpb, Cep135, Cfp, Chd9, Chrna4, Cidea, Cited2, Cldn4, Clmb, Clock, Clrn1, Cltc, Cmas, Cmklr2, CMPK-STIL, Cnn3, Cnnm1, Cnnm3, Cobl, Col4a1, COL4A6-COL4A5, Colgalt2, Commd3, Copg1,
Coro1c, Cort, Cox20, Cox4i1, Cpeb2, Cpsf4l, Cpsf7, Creb3l1, Crebl2, Crmp1, Crtap, Csde1, Csrnp3, Cst3, Ctdp1, Cul1, Cutc, Cxcr4, Cxxc4, Cxxc5, Cysltr1, D3WSU161E-MMU-MIR-302, D630039A03Rik, Dag1, Ddah1,
Ddit4l, Ddx20, Ddx3x, Ddx51, Dedd, Defb1, Dek, Dennd2c, Dgkb, Dhrs3, Dhx32, Diaph1, Dido1, Dkk1, Dll1, Dmrta2, Dmtf1, Dmtn, Dnaaf3, Dnaja2, Dnmt3b, Dock8, Donson, Dpm1, Dppa3,
Dppa4, Dppa5a, Dpys, Dram2, DRD1IP-PRAP1, Dse, Dtnb, Dusp4, Dusp6, Dyrk3, E130308A19Rik, E2f1, Ect2, Edn1, Eif1a, Eif2ak3, Eif3b, Eif4a2, Eif4enif1, Eif5, Eif5a2, Elavl2, Elk4, Elovl6, Emb,
Endod1, Endog, Eno1, Enoph1, Enpp2, Enpp3, Hlf, Epb41l1, Epc1, Epha4, Ephb4, Ephx2, Epop, Eras, Erbin, Ero1b, Etv4, Etv5, EVX2-HOXD13, Ext1, Eya1, Ezh2, F2rl1, Fads2, Fam162a,
Fam168a, Fam234b, Fam25a, Fam81a, Fasn, Fblim1, Fbxl14, Fbxl3, Fbxo15, Fbxo6, Fbxw4, Fchsd2, Fem1b, Ffar4, Fgd4, Fgf1, Fgf13, Fgf15, Fgf4, Fgf9, Fgfbp1, Fgfr1op2, Fgfr2, Fignl1, Flcn,
Fn1, Foxc1, Foxd1, Foxd2, Foxd3, Foxe1, Foxe3, Foxn2, Frat2, Frmd4b, Frs2, Fryl, Fscn1, Fubp1, Fundc1, Fzd10, FZD3-FBXO16, G2e3, G6pc2, Gabrb3, Gad2, Galnt1, Galnt11, Gbx2, Gclm,
Gcnt2, Rgs16, Gdf3, GEMIN7-ZFP296, Gimap9, Gja1, Gjb3, Gjc1, Gk, Glra2, Glud1, Gm5087, Gm867, Gna13, Gnb5, Gnl3l, Gnpnat1, Golph3, Gorasp2, Got1l1, Gpc4, Gpr150, Gpr19, Gprc5a, Grhl3,
Gria3, Grik5, Grin2d, Grm4, Grsf1, Gse1, Gsta4, Gsx1, Gsx2, Gtf2i, H2bc22, H3c10, H3c11, Hace1, Hadh, Hck, Hdac9, Hdgfl3, Hes1, Hes3, Hexb, Hey1, Hhip, HISPPD2A-CKMT1, Hivep2,
Hivep3, Hk2, Hltf, Hmces, Hmg20a, Hmgb3, Hmgcr, Hmgn5, Hmgxb4, Hmox1, Hnrnpab, Hnrnpd, Hnrnpl, Homer2, Cpd, Hoxa13, Hoxb13, Hoxc12, Hoxd9, Hs2st1, HS2ST1-SEP15, Hs6st1, Hs6st2, Hsd17b11, Hsd17b14, Htatsf1,
Htr7, Htra1, Id2, Ier5l, IFITM2-IFITM1, Ifitm3, Ifngr2, Igdcc4, Igf2bp2, Igf2bp3, Igfbp2, Igfbp3, Ihh, Il17ra, Il6st, Ina, Rif1, Irag2, Irf2bpl, Irgm1, Irx2, Irx3os, Islr2, Ist1, Itgb1,
Itpk1, Itsn2, Jade2, Jakmip1, Jam2, Jarid2, JUNB-HOOK2, Kat7, Kcna3, Kcna7, Kcnb1, Kcnc1, Kcnh2, Elk1, Kcnmb2, Kcnq2, Kctd12, Kdelr2, Kdm2b, Khdrbs1, Kif13a, Kif18a, Kif26b, Kif2a, Kifc3,
Kit, Klf11, Klf15, Klf16, Klf2, Klf5, Klf9, Klhl15, Klk13, Mafa, L3mbtl2, Lacc1, LACTB2-XKR9, Lama1, Lamc1, Lap3, Larp1b, Lats2, Ldb1, Ldhb, Lefty1, Lefty2, Lemd2, Lin28b, Liph,
Lmo4, Lmx1b, Lnpep, LOC432723, LOC433479, LOC434197, LOC628586, Lpar4, Lpar6, Lpcat4, Lpgat1, Lpp, Lrpap1, Lrrc2, Lrrc42, Lrriq4, Lrrn2, Lrrtm3, Lurap1l, Ly6e, LY6G6D-LY6G6E, Ly75, Lypla1, Lyrm1, Lysmd3,
Macir, Maco1, Map10, Map2k4, Map4k4, Map4k5, Map6d1, Map7, Mapk6, Mapk8, Mark1, Mavs, Max, Mb21d2, Pcm1, MBD6-DDIT3, Mbtps2, Mc5r, Mcam, Mcl1, Mecr, MESDC1-MESDC2, Mettl9, Mex3c, Mgat4c,
Mgat4f, MGC99845, Mia, Mia2, Mir182, Mir21a, Mir32, Mir483, Mir9-2, Mir9-2hg, Mllt6, Mme, MMU-MIR-106A, MMU-MIR-124A-1, MMU-MIR-124A-3, MMU-MIR-129-1, Mnat1, Moap1, Mob4, Mobp, Mog, Morc1, Morf4l1, Mov10, Mreg,
Mrpl45, Mrps17, Msantd3, Msh4, Msh6, Msx1, Mt2, Mtcl3, Mtf2, Mtfr1, Mtss1, Mxi1, Mybl1, Mybl2, Mycn, Myf5, Myrip, N4bp2, NAB2-BC030440, Naif1, Nbr1, Ncbp2as2, Ndc1, Ndufa13, Nectin1,
Nell2, Neo1, Neurod1, Nfatc3, Nfe2l2, Nfib, Nfkbia, Nid2, Nkain3, Nkain4, NKX1-2-2310007H09RIK, Nkx2-1, Nkx2-9, Nkx6-2, Noct, Nodal, Nolc1, Notch2, Npepps, Nptx2, Nptxr, Nqo1, Nqo2, Nr0b1, Nrep,
Nrip1, Nrsn1, Nrxn2, Nsmaf, Nudt19, Nudt3, Nudt4, Nufip2, Nxph3, Oacyl, Ogt, Olfm1, OLFR522-OLFR523, Otud7b, Ovol2, Pamr1, Pard3, Pard6b, Parp12, Parp14, Parvb, Pawr, Pax6, Pcbd2, Pcbp4,
Pcnx1, Pcyt1b, Pdcd7, Pde1a, Pde3b, Pde4a, Pde8a, Pdgfa, Pdgfc, Pdik1l, Pdk1, Pdlim1, Pdlim5, Pdpn, Pdss1, Pdzrn3, Pef1, Pgap6, Pgghg, Phc1, Phldb1, Phtf2, Pipox, Pkm, Pkn1,
Pkn2, Pla2g10, Pla2g7, Plbd2, Plcg1, Plcg2, Plekhb1, Plekhg5, Plin3, Pllp, Plpp3, Pm20d2, PML-STOML1, Pmpcb, Pnpla3, Pnrc2, Polr1f, Polr3e, Pom121, Porcn, Pou2f1, Pou2f3, Pou4f1, Pou5f1, Ppa2,
Ppm1l, Ppp1r15b, Ppp1r9a, Ppp2r2d, Ppp3cb, Prdm1, Prkcb, Prkci, Prkcq, Pkd2, Prkg1, Rax, Prmt8, Prps1, Prr13, Prss12, Prss30, Prss48, Psip1, Ptbp1, Ptch1, Ptch2, Ptges3, Ptgr3, Ptp4a1,
Ptpn12, Ptpra, PUNC, Pura, Pwwp2b, Rab38, Rab4a, Rabgef1, RAD17-TAF9, Radil, Rai14, Ralgps2, Ran, Ranbp9, Rap1b, Rap1gds1, Rapgef1, Rasip1, Rbbp7, Rbm14, Rbpj, Rbpms, Rcn1, Rcor1, Rdx,
Reep1, Reep3, Relb, Rerg, Ret, Rev1, Rev3l, RFNG-GPS1, Rfx4, Rfxap, Rgma, Rgs10, Rgs7bp, Rhbdd2, Rheb, Rhob, Rhobtb3, Rhof, Rhou, Rigi, Riox1, Rlim, Rnaseh2b, Rnf125, Rnf126,
Rnf145, Rnf38, Snurf, Ror1, Rpl23, Rpl28, RPL3-SYNGR1, RPL7-RDH10, Rps19, Rps8, Rspo1, Rspo4, Rtn1, Rtn3, Rybp, S100a10, Sacs, Sall1, Sall2, Sall3, Sall4, Samm50, Sapcd1, Sash1, Satb1,
Satb2, Scaf11, Sccpdh, Scgb3a1, Scgn, Schip1, Sdc4, Tdh, Sec14l1, Sec24b, Sec62, Sema6a, Serbp1, Spic, Sesn2, Sesn3, Setd5, Setx, Sez6, Sfrp1, Sftpd, Sfxn1, Spp1, Sh2b3, Sh2d4b,
Sh3bp4, Sh3kbp1, She, Shisa2, Shisa3, Sik2, Sinhcaf, Sirpa, Skap2, Slc12a6, Slc12a7, Slc12a8, Slc16a6, Slc19a3, Slc20a1, Slc23a2, Slc25a36, Slc25a40, Slc27a2, Slc2a13, Slc31a2, Slc38a2, Slc39a14, Slc44a1, Slc44a3,
Slc46a3, Slc5a1, Slc5a11, Slc66a2, Slc6a15, Slc6a6, Slc6a7, Slc7a3, Slc7a7, Slco4c1, Slco5a1, Smad7, Smarca2, Smarcd1, Smg1, Sms, SMYD1-AA792894, Snrnp70, SNX11-CBX1, Snx13, Socs2, Sorbs1, Sox11, Sox12, Sox2,
Sox4, Sp3, Sp9, Spire2, Spred1, Spred2, Spry1, Spry2, Spsb2, Sptbn1, Src, Srpk1, Srsf6, Srxn1, Ssbp3, Ssr1, St8sia1, Stag1, Stat4, Stk35, Stk38, Stk38l, Stmn1, Stmn2, Strap,
Strip2, Sulf1, Sulf2, Syncrip, Synj2, Sypl2, Tagln3, Tanc1, Tatdn2, Tbc1d12, Tbc1d13, Tbc1d9, Tbl1xr1, Tbrg1, Tbx4, Tbxas1, Tcea1, Tcea3, Tcerg1l, Tcf15, Tcf3, Tcl1, Tcte2, TDGF1-LRRC2, Tdrd3,
Tesc, Tfap2c, Tfe3, Thap2, Thbs2, Timd4, Timp4, Tle1, Tln1, Tlnrd1, TMC6-TMC8, Tmem117, Tmem131l, Tmem158, Tmem168, Tmem201, Tmem229a, Tmem35a, Tmem37, TMEM57-RHD, Tmem64, Tmem65, Tmprss11d, Tnfaip8, Tnpo1,
Tns2, Tob1, Top2b, Topors, Tox4, Tpd52, Trh, Trim25, Trim28, Trim36, Trim39, Trim44, Trim8, Trp53, Trp53bp1, Tspan15, Tspan9, Ttc34, Ttc39b, Tubb2b, Txlng, Txndc5, Ubald2, Ubb, Ubc,
UBE1C-ARL6IP5, Ube2d1, Ube2e3, Ube2f, Ube2h, Ube2j1, Ube2k, Ube2o, Ube3a, Ube3c, Ubl3, Uck2, Uhrf1, Uhrf2, Uimc1, Unc5b, Upp1, Usp13, Usp29, Usp44, Usp9x, Utf1, Utp14b, Vat1, Vdac1,
Vegfb, Vegfc, Vim, Vit, Vps26c, Vta1, Vwa2, Wasl, Wdr5, Wee1, Whamm, Whrn, Wipi2, Wnt4, Wrnip1, Wsb2, Wwc2, Xrn2, Yaf2, Yeats2, Ylpm1, Yrdc, Ythdf2, Ywhag, Ywhaq,
Zbtb14, Zbtb18, Zbtb33, Zbtb38, Zc3h14, Zc3h7a, Zc3hav1, Zcchc14, Zcchc7, Zcrb1, Zeb2, Zfand1, Zfand5, Zfhx3, Zfp143, Zfp182, Zfp184, Zfp219, Zfp27, Zfp326, Zfp36l1, Zfp36l2, Zfp398, Zfp42, Zfp428,
Zfp469, ZFP499-TRIM28, Zfp532, Zfp57, Zfp64, Zfp704, Zfp706, Zfp819, ZIC5-ZIC2, Zmynd8, Zscan10, Zswim3, Zswim5, Zwint

Study: PMID:18804426
